Organism: Caenorhabditis elegans
Source: WormEnrichr library Coexpression Predicted GO Molecular Function 2018
Set type: genes predicted for the term from their co-expression with genes already linked to it

Genes (69):
abt-6, acr-10, acr-11, apc-11, asp-19, C06E4.5, C14E2.4, C17A2.3, C47F8.5, C54C8.3, C55A1.1, E03H4.3, F14B6.4, F20D6.9, hsd-2, lagr-1, lipl-8, pgam-5, R09D1.13, R10E8.5, sra-1, sra-2, sra-34, sra-7, sra-9,
stg-1, str-101, str-102, str-103, str-106, str-134, str-135, str-136, str-143, str-149, str-150, str-156, str-164, str-178, str-181, str-2, str-205, str-217, str-221, str-236, str-238, str-240, str-243, str-244, str-245,
str-248, str-250, str-254, str-256, str-77, str-82, str-85, str-86, str-88, str-89, str-94, str-97, T06C12.12, T09E11.10, T09E11.12, T10B5.4, W08G11.5, Y38E10A.8, ZK1053.7

Set: galactosylgalactosylxylosylprotein 3-beta-glucuronosyltransferase activity (GO:0015018)
